Organism: Pseudomonas aeruginosa PAO1
Source: Gene Ontology annotations
Aspect: molecular function
Evidence codes: IBA biological aspect of ancestor; IEA electronic annotation

Genes annotated directly (3):
- rnc (ribonuclease III): enables, IBA
- PA3199 (hypothetical protein): enables, IEA
- PA0022 (threonylcarbamoyl-AMP synthase): enables, IEA

Further genes annotated to more specific terms (1):
PA2582

GO term: double-stranded RNA binding
Binding to double-stranded RNA.
Identifier: GO:0003725
Synonyms: dsRNA binding
Parent terms: is a RNA binding
Child terms with annotated genes: RNA strand-exchange activity (1)
